Curated Gene Ontology annotations of one organism
Evidence codes: IDA direct assay

D-glucose binding (molecular function, GO:0005536)
- P93114 (Jacalin-related lectin Calsepa): enables, IDA PMID:14561768

D-mannose binding (molecular function, GO:0005537)
- P93114: enables, IDA PMID:14561768; enables, IDA PMID:9111143; enables, IDA PMID:18266762

carbohydrate binding (molecular function, GO:0030246)
- P93114: enables, IDA PMID:28748044

cell adhesion molecule binding (molecular function, GO:0050839)
- P93114: enables, IDA PMID:9111143

identical protein binding (molecular function, GO:0042802)
- P93114: enables, IDA PMID:14561768; enables, IDA PMID:15299962; enables, IDA PMID:9111143

protein homodimerization activity (molecular function, GO:0042803)
- P93114: enables, IDA PMID:14561768; enables, IDA PMID:15299962; enables, IDA PMID:9111143

cytoplasm (cellular component, GO:0005737)
- P93114: located in, IDA PMID:10908718

heterophilic cell-cell adhesion (biological process, GO:0007157)
- P93114: involved in, IDA PMID:9111143

positive regulation of mitotic nuclear division (biological process, GO:0045840)
- P93114: involved in, IDA PMID:9111143

Organism: Calystegia sepium
